cell-cell adhesion mediated by cadherin
Rattus norvegicus, Gene Ontology annotations

The attachment of one cell to another cell via a cadherin, transmembrane proteins having repeating extracellular calcium ion binding domains.

Identifier: GO:0044331
Parent terms: is a cell-cell adhesion
Aspect: biological process
Evidence codes: IBA biological aspect of ancestor; IEA electronic annotation; ISO sequence orthology; ISS sequence or structural similarity

Genes annotated directly (9):
- Cdh1 (cadherin 1): acts upstream of or within, ISO | involved in, IBA; IEA; ISO
- Fer (FER tyrosine kinase): involved in, ISS; IEA; ISO
- Bhlha15 (basic helix-loop-helix family, member a15): acts upstream of or within, ISO
- Ctnnd1 (catenin delta 1): involved in, ISO
- Cdh2 (cadherin 2): involved in, ISS; IBA; ISO
- Ctnnb1 (catenin beta 1): involved in, ISO
- Mmp24 (matrix metallopeptidase 24): involved in, ISS; IEA; ISO
- Afdn (afadin, adherens junction formation factor): involved in, IBA; ISO
- Cd2ap (CD2-associated protein): acts upstream of or within, ISO

Genes annotated directly: involved in, IBA (19):
- Cdh10 (cadherin 10)
- Cdh11 (cadherin 11)
- Cdh12 (cadherin 12)
- Cdh13 (cadherin 13)
- Cdh15 (cadherin 15)
- Cdh17 (cadherin 17)
- Cdh18 (cadherin 18)
- Cdh20 (cadherin 20)
- Cdh22 (cadherin 22)
- Cdh24 (cadherin 24)
- Cdh6 (cadherin 6)
- Cdh7 (cadherin 7)
- Cdh8 (cadherin 8)
- Cdh9 (cadherin 9)
- Cdhr18 (cadherin related family member 18)
- Celsr3 (cadherin, EGF LAG seven-pass G-type receptor 3)
- Fat2 (FAT atypical cadherin 2)
- Fat3 (FAT atypical cadherin 3)
- Fat4 (FAT atypical cadherin 4)

Genes annotated directly: involved in, IEA; ISO (4):
- Flot1 (flotillin 1)
- Plekha7 (pleckstrin homology domain containing A7)
- Cdhr2 (cadherin-related family member 2)
- Cdh5 (cadherin 5)
